Gene list: ncRNA catabolic process (GO:0034661)
Species: Caenorhabditis elegans
Database: WormEnrichr library GO Biological Process AutoRIF
Set type: genes linked to the term through PubMed papers that mention both

Genes (28):
hbl-1, mtl-1, atf-7, akt-1, mrpl-36, apm-3, fust-1, age-1, apl-1, nsy-1, skn-1, lin-41, glo-4, acn-1, ctl-3, lin-28, bli-1, sod-3, daf-2, glo-1, glh-1, fath-1, acr-19, pld-1, sek-1,
glb-1, bed-3, daf-16
